# MESORIDAZINE

Organism: Homo sapiens
Source: Probes & Drugs

Targets (25):
- ADRA1A (adrenoceptor alpha 1A): biochemical pActivity 8.7; cellular pActivity 7.77
- ADRA2A (adrenoceptor alpha 2A): biochemical pActivity 5.59
- CHRM1 (cholinergic receptor muscarinic 1): biochemical pActivity 8.0
- CHRM2 (cholinergic receptor muscarinic 2): biochemical pActivity 6.82
- CHRM3 (cholinergic receptor muscarinic 3): biochemical pActivity 7.05
- CHRM4 (cholinergic receptor muscarinic 4): biochemical pActivity 7.72
- CHRM5 (cholinergic receptor muscarinic 5): biochemical pActivity 7.22
- DRD1 (dopamine receptor D1): antagonist; biochemical pActivity 6.99
- DRD2 (dopamine receptor D2): antagonist; biochemical pActivity 8.66; drug target
- DRD3 (dopamine receptor D3): antagonist; biochemical pActivity 7.64
- DRD4 (dopamine receptor D4): biochemical pActivity 8.04
- HRH1 (histamine receptor H1): biochemical pActivity 8.74
- HRH3 (histamine receptor H3): biochemical pActivity 4.66
- HTR1A (5-hydroxytryptamine receptor 1A): antagonist; biochemical pActivity 6.98
- HTR2A (5-hydroxytryptamine receptor 2A): antagonist; biochemical pActivity 7.26
- HTR2C (5-hydroxytryptamine receptor 2C): antagonist; biochemical pActivity 6.39
- HTR6 (5-hydroxytryptamine receptor 6): biochemical pActivity 6.42
- HTR7 (5-hydroxytryptamine receptor 7): biochemical pActivity 7.14
- KCNH2 (potassium voltage-gated channel subfamily H member 2): biochemical pActivity 6.38; cellular pActivity 6.49
- KDM4E (lysine demethylase 4E): biochemical pActivity 4.4
- MAPT (microtubule associated protein tau): biochemical pActivity 4.4
- OPRM1 (opioid receptor mu 1): biochemical pActivity 5.52
- SLC6A2 (solute carrier family 6 member 2): biochemical pActivity 4.54
- SLC6A3 (solute carrier family 6 member 3): biochemical pActivity 4.7
- TGR: biochemical pActivity 4.05
